# R-SMAD binding

Organism: Bos taurus
Source: Gene Ontology annotations
Aspect: molecular function
Evidence codes: IEA electronic annotation; ISS sequence or structural similarity

Binding to a receptor-regulated SMAD signaling protein.

Genes annotated directly (1):
- PPM1A (protein phosphatase, Mg2+/Mn2+ dependent 1A): enables, ISS

Genes annotated directly: enables, IEA (14):
- ANKRD1 (ankyrin repeat domain 1)
- AXIN1 (axin 1)
- DDX5 (DEAD-box helicase 5)
- DROSHA (drosha ribonuclease III)
- FOS (Fos proto-oncogene, AP-1 transcription factor subunit)
- FOXH1 (forkhead box H1)
- JUN (Jun proto-oncogene, AP-1 transcription factor subunit)
- LDLRAD4 (low density lipoprotein receptor class A domain containing 4)
- MYOCD (myocardin)
- PMEPA1 (prostate transmembrane protein, androgen induced 1)
- SMAD2 (SMAD family member 2)
- SMAD3 (SMAD family member 3)
- TRIM33 (tripartite motif containing 33)
- ZC3H3 (zinc finger CCCH-type containing 3)

Identifier: GO:0070412
Synonyms: pathway restricted SMAD binding; pathway-restricted SMAD binding; receptor regulated SMAD binding; receptor-regulated SMAD binding
Parent terms: is a SMAD binding
